# protein DNA interaction variant

Organism: Caenorhabditis elegans
Source: WormBase phenotype annotations

Variations in the selective and non-covalent physical association between a protein and a specific DNA sequence, compared to control.

Genes whose perturbation gives this phenotype (12):
- lin-54 (CRC domain-containing protein;Protein lin-54): (allele) WBPaper00038427
- wrm-1 (Armadillo repeat-containing protein wrm-1): (RNAi) WBPaper00005341
- daf-2 (Insulin-like receptor subunit beta;Protein kinase domain-containing protein;receptor protein-tyrosine kinase): (RNAi) WBPaper00033449; (RNAi) WBPaper00040689
- sam-4 (BLOC-1-related complex subunit 5): (RNAi) WBPaper00040689
- ddl-1 (WASH complex subunit homolog 3): (RNAi) WBPaper00040689
- clpp-1 (ATP-dependent Clp protease proteolytic subunit 1, mitochondrial): (RNAi) WBPaper00031084
- rad-51 (DNA repair protein RAD51 homolog): (allele) WBPaper00056625
- egl-38 (Paired box protein 5 homolog): (allele) WBPaper00025221
- spg-7 (AFG3-like protein spg-7): (RNAi) WBPaper00046902
- nhr-86 (Nuclear hormone receptor family member nhr-86): (allele) WBPaper00036254
- sptf-3 (Specificity protein transcription factor 3): (allele) WBPaper00040151
- ddl-2 (WASH complex subunit homolog 1): (RNAi) WBPaper00040689

Identifier: WBPhenotype:0001372
Parent terms: is a protein interaction variant
